# Frontal pole, cerebral cortex

Organism: Mus musculus (genes given as human orthologs)
Source: Harmonizome dataset Allen Brain Atlas Adult Mouse Brain Tissue Gene Expression Profiles
Set type: tissue
Association: gene-tissue associations by differential expression of gene across tissues
Measurement: gene expression by in situ hybridization

High expression (943):
EIF4A2 DRAP1 TNKS2 CHD5 AIP SPIN1 UBR3 CKAP5 RAB1A SH3BGRL3 RAB12 ARF5 REPS2 CORO1B KCNV1 GPR158 COMMD3 CTNND2 PCLO MMACHC PALM3 TMEM106B NOL4L PACS1 OXSM
SLC43A3 PEBP1 CDCA8 CFAP36 CELSR2 ZFP91 PFKL ATRX IRF2BPL BRK1 VAPA ACTR1A FUBP3 PCSK2 ZNF76 POLB EP300 PCDH10 PPIC IMP3 XPNPEP1 KLHL2 IPO7 CASC3 TUBGCP2
COX4I1 TNNC1 MED28 LUC7L2 DCTN3 TPR PAK1 SYNGR4 ITSN2 METTL3 BSDC1 STAU2 SNX10 EIF1AY CDC26 TPPP TXN2 SSNA1 CCT5 DLGAP2 ATP8B2 UVRAG DOLPP1 SPCS1 OLFM2
HERC4 RAPH1 LRRC4C DPYSL2 SORL1 RSBN1 TTLL1 ZC2HC1A TGFBR3 DPY19L1 FYB1 FAM131B TLNRD1 FKBP15 MRAS BOD1 CAPN5 RALGAPA1 BMF NME7 RUFY2 GADD45A SGSM3 RAB11FIP2 WIPI2
ADAP1 OSTM1 DYNC1H1 SPAG7 PPP1R3C EIF3A FAM234B CGGBP1 CARNMT1 RRAGD WDR48 PNN USP12 CDK11A PHF12 RELCH LSM1 CELSR3 PRM3 NCOR2 NUDT4 CTDNEP1 NOAZFP EXTL1 FAM124A
LARP6 RTL6 ART1 GATAD2B PPM1K H2AC15 BTRC CABIN1 SNW1 RBM34 HERC3 GOLGA2 TTLL7 SV2B DHX40 TMOD1 LRRC41 CFAP90 PEX26 HOXA5 CAP1 KDM5C MAGI2 DNAJC13 MTA2
WWC1 ATG9A RNF146 PRKCSH CHST14 ZBTB12 PNISR CAMSAP2 VCP C5orf34 RNF145 DDRGK1 MYO9A BRWD3 TPRG1L TMEM38A SPOP FAM219B TOP1 CDC42SE2 ATP6V1B2 LEMD2 ECHDC2 TAF4 SUPT6H
ABHD14A DCLK2 TECPR2 SRPK2 PCID2 NDRG3 PIRT DPF1 KAT7 DBX2 PPT2 DNAJB14 RBM5 NEIL1 PPP1R37 STRAP MST1R LNPEP C11orf87 KLF12 EPC1 RAB3GAP2 RBM7 GNL2 DVL2
PLA2G4E PCDHGB5 SDR42E1 EIF3C ZFP36L2 ADNP EVI5 LIMCH1 CERS4 FXR1 HSP90AB1 CUX2 TMEM151A GOPC BLTP3B NOL4 SAE1 KCNB1 SMARCC1 KCNMA1 BDKRB1 NUDT18 ZBTB45 PPIB RBM44
ENO1 CHRM3 RNMT PCDHB8 AGO1 THSD7B ZSCAN12 AVIL SLC15A3 PDHB ZBTB41 TMEM50A BAZ2A MYBPHL CDHR1 CDK17 MPHOSPH9 LRRC59 COTL1 RASSF3 NMB SSB TPI1 GRIA3 SUPV3L1
TMED9 SMIM7 ZWINT VPS26C CSGALNACT1 MIDN SUMO1 DUSP9 DNAJC4 EDN2 GNG4 NOCT VGLL4 PPP3CC DNAJC8 CHD1L TIMM29 MAN1A2 STUM ZNF771 CLIP1 XAB2 PDLIM7 DDX46 FAM168B
DCAF12L2 TUBGCP6 NCF2 RAP1GAP2 DAPP1 DGKI FBXO22 CEBPE NPHP1 EPB41L2 INSYN1 ZNF292 NACC1 TOM1L2 DNAJA1 ADIPOQ HOXC8 SP2 NCOA1 FBXO11 FBXO44 TTPAL FAM193A RPTOR MAP3K10
GLI3 C18orf54 EGLN1 DNAL4 ARK2C UGT2A3 KANK3 ASPNAT DDIT3 CDK9 TRPM5 GNAI1 NUMB HEG1 SSR2 SMAD6 SPRY2 SPRED3 CENPC CPA6 ARHGEF17 TNFRSF19 NCF4 SOAT2 APBB3
EEPD1 STMN2 AKAP6 DYRK1B CCDC88A AKAP13 CD69 HIRA ARL5A MRPS17 SLC12A6 HOXC12 AJAP1 NAA25 KLHL28 NCDN CTDSPL U2SURP UBE2D1 DAZ2 DLGAP1 RPE SMTNL1 XPO5 HPGDS
TNFAIP8 EPHA3 ZNF507 MEDAG SCHIP1 R3HDM4 KDELR1 ZC3H18 GNB1 MAB21L3 RAB6A DNASE1L2 BORCS6 FAM171B STARD8 DMAC1 SMARCC2 ZNF143 TTC13 UBP1 KLF10 OR4D6 ZNF799 TBL1XR1 CDK8
RALGAPB LPAR4 ZNF471 HMGCL SEL1L3 PDHA1 PCDHB15 PMPCA GDAP1L1 EOMES UQCC4 CETN1 ASIC4 ZDHHC24 C4orf46 NEB RMP64 NPFFR2 LRRC30 ITGAV RASA4 SLC9A9 DDO C15orf40 UBE2O
BRME1 FILIP1L PDIA6 PTGES RICTOR LRRC55 FAM117B TUSC2 DERL3 MGAT5B SETD2 BYSL MCTS1 IRF2 ARFRP1 ARHGAP10 SEC24C PRR14 PURG BMP1 AMIGO1 FSTL4 DHX57 MAN2A1 INTS6
MED25 SUSD4 NECAB1 POLR2D MAN1C1 ARFIP2 TCEAL9 MITF MAGI3 TEPSIN FRS2 IL1RN CACNB3 PRMT2IP UBE2C PRDM1 GCNT1 DPP3 MYO1G OTUD4 MAFF ROCK1 CTU1 OSBPL5 ENSA
OTOP2 ESPNL DPY19L2 CASP2 TSPAN7 PCDHGB6 LTBR GABRA3 RANBP3 ZDHHC8 CARMIL2 SPACA4 PISD ADAMTS9 TPD52L2 FOXK1 CAMK1 SP3 DMGDH IMPDH1 SOX4 EFHD2 ZNF775 TXLNB FAM216A
DPYD CNOT7 IL2RA GNGT1 PNLIP RASA2 FXN NANOG SRSF6 TRIM6 PRKCB CYB5D1 DLGAP3 CLP1 TOGARAM1 CTDP1 APC VSIG2 MON1A RAB44 MAP3K1 KRTDAP DRP2 PCDHB5 KLHL20
SOS1 TRUB2 CELF3 KATNAL1 TMCO6 SLC25A45 ZNF688 PRSS27 SOX8 H1-3 VPS13B CARMIL1 MXD3 LACTB2 PSME4 C5AR2 UBA7 FFAR4 ESF1 B4GALT2 KCNB2 KDM5B TEX38 FTMT MYOD1
EGR2 UBA3 POLR3D OPCML NGEF TADA3 ZFTA WDR26 PXMP4 ARPP19 CD3G PTGR1 JPT1 AGO3 GPAM RRP9 VASH1 NOS2 SLC61A1 NAT14 BICRA CIAO2A PLA2G4B KLHL31 PUM2
KCNN3 RAD1 RBP2 NDNF SH3PXD2B NQO1 EVC2 TMEM42 SYK PGBDF MED26 TAF12 NPY OGFOD2 APEX2 STEAP3 SMG1 LNPK NAV1 JMJD1C CHKA BICDL2 COPS5 PMM1 LGR5
ZNF518B UGT1A6 TUFT1 CPNE8 TADA1 FBXO21 LRP4 CAVIN3 PLEKHA5 UBE2G1 HOMER2 CADPS SDF4 MTREX HNRNPUL2 KPNA4 MGAT2 CWC27 SMARCD1 CHST7 SLC22A8 SNTG2 TOR1AIP2 TRIM6-TRIM34 TMEM40
HLX ARHGAP26 TRDN PAPOLG C11orf96 STKLD1 ATOH8 STARD3 BNIP5 SLC25A21 WDR54 CXCR3 HNRNPH1 ATXN3 ERI1 ARHGEF11 TBC1D22B SCN10A MARCHF4 ZDHHC7 MKNK2 GMEB2 BCL2L13 ARID1A ACBD5
NUP107 MBNL3 CCDC57 PTPN9 FGFBP1 YTHDF1 FHIP2A SHC2 ADHFE1 DTX3L MBOAT2 SP8 NHLH1 ADGRB1 PDCD4 BANF1 RHOBTB1 CLK3 GPR34 TMEM169 DPP8 NTN4 TSN RBM15 PTPRS
PRRG3 PKN2 SPECC1L SLPI CCL11 SLC30A3 SLC12A5 CDCP1 ZMYND8 STXBP4 SH2B2 OSGEP PLS1 ZNF260 SPRED1 CLPS MRPL38 CREB1 HPSE CEP20 RGR PRR14L GRAMD1B PCDHGB4 PODN
ENC1 CREG2 TIPE2 ADAM15 ZNF558 TMEM69 TGFBR2 AGTRAP UBE4B KIF4A PAK6 UGCG TTLL11 BOLA1 FAM180A UBXN1 TCEAL7 UBTD2 PIP4P1 SMURF2 CTBS ZNF23 NECTIN3 S1PR3 PLP2
BEGAIN NLRP9 ANKRD52 KHSRP GUCY2D SLC4A3 KLC1 VHL ARL16 ARHGEF9 BCLAF3 PHC2 FERD3L ELL CLEC18B FASTKD3 TUT4 BBS5 CYLD ZKSCAN3 CCKAR KRT34 METTL23 GRM6 NRN1L
MARCHF9 PDAP1 SELENBP1 KIF21B ABHD13 ACO1 TJP1 COA8 EMP2 POFUT4 AQP2 SERPINI1 INSM2 EGR1 TULP3 CDH12 PAPSS1 LRFN3 KRI1 ABCA13 MTUS2 PSRC1 TMEM63C PMM2 CRYBG3
MTFP1 EYA3 FUT7 DENND4C SAFB SH3PXD2A SLC22A25 CASP16P HSPA2 CDKN3 CDKL3 ADRA1D RAPGEFL1 WDR70 CMAS PCDHA6 FANCC TIPE1 ZFP41 GABBR1 OR10W1 AIPL1 CCBE1 QRICH1 ZEB2
DISP2 TGM6 AFP PCDHGA8 HKDC1 VSIG4 NKAPL SOX30 RIOX1 SNN FFAR3 FURIN ZFP36 AURKC ZNF287 TMEM119 SNRNP35 HIVEP2 RBBP9 KLHL18 TNRC18 CTXN1 CNDP2 ACTL7B PIGS
CNTN3 GALNT4 PLEKHO1 COG3 BPIFB4 RPS18 LRRC73 MMP25 ELP6 EPYC MAST3 R3HDM1 PCDHGA11 GRB2 CSN2 DDN TSLIG3B PSMB3 PHRF1 PGK2 WLS PCDHGB7 GSDMA BICC1 TYRP1
FAM32A IFT172 PTPRK RSPH4A AMELY CLEC7A PPEF1 IER5L PIGN CERS6 ZC3H12D CCDC93 NAALADL1 SOST B3GNT3 OCIAD2 SPATA25 NLGN1 DCAKD TIAM2 RNF103 RNF25 GIGYF2 SNAI1 POLR1G
RAB17 C2orf69 ARHGAP39 YIPF1 BEND7 FER1L5 FBH1 XRN1 FAM20C OR2V2 MIF4GD ZNF22 PAK4 GPR119 PRDM16 MFAP1 MFSD11 VMP1 RBM20 DPP4 FRZB NKPD1 NEUROD2 INSM1 SCUBE1
DCPS UBR7 DFFB RAB10 CDK13 GPR155 CPSF2 KAT6A C19orf67 RAB8B IFRD1 RPL27 SLC5A9 SIRPA APOLD1 TET1 FBF1 SLC16A8 FAT4 RAB32 CSRNP3 CKMT2 WIZ SUGT1 FBXW7
RGMB FOXC1 DENND1A TBX6 SYNE1 PLCB1 MDGA1 GART NTRK2 ADAMTS19 CSNK1G1 KLRG2 DESI1 CD53 ADAMDEC1 NWD1 KLHDC8A SETD1A SPAM1 TRMT1L OSBPL8 DPM1 SALL1 UBALD1 RAP1B
RUNDC1 VPS37D UTP25 KLK12 TCOF1 CHMP7 ZNF770 TMEM121 GREB1L ZNF322 FAM184A RAB33A ANGPT1 ADGRG3 PTN ODF2 BLOC1S3 IFT140

Low expression (645):
IL36A, CTPS1, SEMA5B, SEMA7A, PON3, OOEP, MRPS31, RNF208, UCMA, KLHL24, PDCL3, AAMDC, CIMAP2, SLC36A4, ZCWPW2, NDUFV2, APP, MPC1, ADGRG6, TGFBR1, TMEM50B, SLIT2, PRC1, ZBTB14, PDILT,
TACR1, HCRT, ATP5PF, PSTPIP2, BANF2, MRPS22, REC8, TMC6, KIF5B, SETD7, CCDC137, OSBPL6, SLC19A1, PNPO, SEPTIN7, TRPC4AP, CD300LF, TMEM9, KCTD10, FEZF1, MUC20, OTOA, ABHD14B, ZDHHC20, AP2S1,
IGFBP2, DPYSL4, TNFRSF21, GNB2, MAPK9, FAM162A, ABHD12, ATP5PO, GALNT6, POLD4, CA9, DDX52, DLX3, NOP56, PCDHB14, CD99L2, CTTNBP2NL, MPND, ALDH1L1, SLC13A1, MAP2, MICU2, RXRB, DDX39A, SLC25A12,
CLSPN, RRM1, SLC43A1, PLCD1, CHRNB3, PLLP, USP48, HEPACAM, DSC2, INTS3, COX16, ADAMTS1, IGSF10, GFY, QDPR, ATP5F1A, GRP, CYTIP, OMG, TOP2A, ZNF423, ENKD1, LMO1, PPP2R1A, ENDOD1,
DDX19B, ANKRD24, ATPSCKMT, DDX39B, TEX36, HMOX2, NCOA4, NFX1, SLC38A1, MTRES1, RBCK1, CPXM2, IFIT2, RPS24, SYNCRIP, GPR101, NUDT21, TSPO, FGF20, PLSCR3, RHOD, MPZL1, DIP2A, RNF130, TSPAN33,
NUDT1, SF3B2, NDUFS1, MKLN1, CPSF3, SSR1, GOSR1, RBM6, STIM1, MCM3AP, TAS2R4, RALGDS, EEF2, VWF, SPINT1, AMFR, SLC9A7, IL1R1, HOXD9, ROGDI, TNNI3, UBL5, PRNP, CSNK1G2, ACTA1,
CCS, BLMH, ARRDC3, ARHGAP5, NIPSNAP2, IRAK1, FAM111A, CFDP1, MRPL20, SLC44A1, PYCR3, RRP12, RPS7, RPL5, FEZ1, TRIM59, USP24, GNPNAT1, RAB30, SACM1L, FIG4, ADCY10, GPT2, RBM38, ITGBL1,
SOSTDC1, RPN1, PASK, CREB5, NGDN, SETD5, MYBL1, NAT8, METTL14, P2RX5, CEP290, PCDHA12, CDO1, NEO1, LAMP3, RCAN3, AVPI1, DDI2, LAD1, PTGES3, SYT5, RAP2C, GATM, DNAJC6, DDX31,
ANKRD34B, MNS1, BTN1A1, HUWE1, FGFR2, SNUPN, SLC25A3, CLU, PGAM1, NDUFV3, COLEC10, NBR1, PDK3, UBQLN1, VPS53, DHRS1, POPDC3, GAS6, SEPTIN5, MRPS35, MPDU1, RPN2, TEK, SDR39U1, WFDC8,
PLA2G4A, IDH2, FZD4, SEMA4D, PICALM, PSMC1, KAZN, SOX10, C2CD2, CD82, NR1H3, INSL6, HIGD1A, ELOC, OXT, RABEPK, SFPQ, CACNA1G, OSMR, ELMOD3, DDX5, TSLIG3C, THTPA, GLB1L2, ELAVL3,
P2RY14, CCP110, ZNF346, PRRX2, MRPL39, HAGH, ATXN10, GDF5, FASN, C20orf96, PPFIBP2, ANK1, WNT2B, SCNN1G, CDS2, GOLGA1, SYT2, STUB1, SETD4, CRB1, EIF2B4, ENO4, CYP26B1, PRLR, KIAA0930,
MSTO1, GPR137, CFAP45, CMBL, MOCS2, MRPS18B, SH2D6, FBRS, HIGD2A, STMN4, PEPD, MAPK8IP2, ZFAND5, FOXD4, RRAGB, ZNF488, LYNX1, ANKRD29, RABL2A, ARHGAP17, SPATA24, ALKBH3, OSBPL7, GAS1, STMN3,
PHF14, ANLN, GBX2, ZNRD2, INSIG1, SLC16A6, LY6D, CENPF, MFSD6, ZNF410, SDR16C5, SSTR1, COMMD5, PAGR1, CNIH3, SLC45A3, DCAF11, HDAC1, SFXN1, AHCY, FGF2, CALR, MTRR, FBXL18, ATP5IF1,
PUM3, SLC38A4, KCNS3, TMEM147, PLXNC1, SNRPD2, ARV1, TBCE, NID1, CRAT, HCAR1, KGD4, FGL1, SIRT2, GLTP, CHGA, GFI1B, ACTA2, CAB39L, ECEL1, HEMK2, SLC2A5, UBE2A, PGLS, PEG3,
ACTR10, ENTPD6, GPS2, TMEM242, TARS1, CDC5L, CDCA7, CLRN3, OPRK1, RBM14, CALCR, ZFYVE19, KLF7, TAS1R1, PAK3, YIPF6, VTA1, WWOX, DAAM2, TMEM125, SDF2, KLHDC10, MKI67, PHF20, VMO1,
CALML4, HTR1B, AP3S2, MED31, VPS37C, BCS1L, SELENOT, EFS, DAD1, EI24, ERMAP, TPP2, HCRTR1, UBXN10, SPTLC2, LRRIQ4, MAP2K6, CCDC127, CIAO1, UQCRC1, RELA, KCNK16, TIMM9, SLC6A18, PPP1R9A,
RCHY1, MRPL45, ESRRG, TAF13, WNT1, OMD, VPS28, LLGL1, DDX51, KLKB1, NEU1, TMED4, GDI2, CUTC, BTF3L4, GLRB, OR10C1, ECI2, ERGIC2, PIPOX, VDAC3, TEKT5, TBX15, SLC39A14, EXOSC7,
WNT10B, IRF9, GTF3C2, CFAP70, EFTUD2, CEACAM1, ING1, DUSP26, TUBB4A, BLCAP, RPS6KA5, MYO1C, TULP4, USP8, KANSL1, ABHD16A, NRP1, GLO1, C21orf91, ATP6V1E1, ZIC2, BORA, LHX1, OPTN, IDH3A,
JAM3, NEFH, KHK, RCCD1, ANXA9, POMC, PNCK, PDGFRA, PACS2, FCHO2, TTYH2, GNAS, ZNF398, NEU4, SLC14A2, CHST2, ATP5MC1, NFE2L3, ACSF3, EVA1B, GRIN2D, ARHGEF39, KLC2, SCYL1, UCN3,
HPN, PPCS, RXFP2, OLIG1, PLXNB3, ACBD4, SHCBP1L, PEMT, DHRS7C, CCNT2, SPTBN4, NHS, FBXL21P, LGALS2, RIPPLY3, VSX2, RPS8, SLBP, GRIN1, TBC1D15, GAB1, G3BP2, ACRBP, MAD1L1, USP25,
SLC39A11, BTD, MRPS24, ENTPD1, EDF1, PFKM, HAGHL, DENND5A, GLRA2, UIMC1, CSTF2, GFRA1, NOD1, CHRNA10, PEX2, UCKL1, A2M, GPRC5C, ATG4B, GRINA, RNF185, MRPL51, INTS1, PTPN11, ANKH,
ARMCX1, CS, SERP1, LGALS1, SKP1, FZD8, CSRP1, OTP, PADI6, R3HDML, MBTD1, CHN2, DCTD, PTH1R, CERS3, ACY1, MEX3A, B3GALT5, PRKCZ, CCDC22, GRAMD1A, DLX5, PAPOLA, UCN, PRPF8,
FNTA, E2F6, USP40, LRRC69, JADE1, LZIC, PLOD1, UBE2J1, ANKRD22, MIMS1, TKFC, HDAC8, HGSNAT, TAAR9, ELOVL7, CSTA, ARHGAP30, HNRNPD, SST, STK25, LAT, NIT2, HECTD2, PDCD2, MSMO1,
MMAA, CDH23, POLR3B, PTCRA, SAV1, PRSS37, IGFBP3, PTPRT, S100B, FH, RTL8B, POLRMT, CDH2, TEKT4, RPL35A, RPL13A, MR1, NDUFS8, ATAD5, PIWIL4, FAM227B, NDUFB5, UNC45B, NCAPH2, PLA2G12A,
ST3GAL3, PTPN18, STC2, LRPPRC, ATXN2, ANAPC4, PDE6C, FRS3, SLC27A4, AKTIP, VARS1, SAR1B, MRPL35, DGKQ, SLC18A3, MZT1, GALR1, EIF3I, HSPB7, PDCD6IP, NCBP3, PCYOX1, VCL, FASTKD4, PDE9A,
COL6A2, JUN, MYL6, SGK1, NUP43, CEP162, TECR, FGFR4, RAB3GAP1, TTC3, MAP3K11, GC, RAB27B, MVD, LRRC45, LFNG, NDRG1, GUCY2F, CYB5R1, CCDC121
